Organism: Homo sapiens
Source: Harmonizome dataset PFOCR Pathway Figure Associations 2023
Set type: pathway

Genes (11):
- CCL2 (C-C motif chemokine ligand 2)
- CCL4 (C-C motif chemokine ligand 4)
- CXCL1 (C-X-C motif chemokine ligand 1)
- CXCL10 (C-X-C motif chemokine ligand 10)
- CXCL9 (C-X-C motif chemokine ligand 9)
- MYD88 (MYD88 innate immune signal transduction adaptor)
- NOD1 (nucleotide binding oligomerization domain containing 1)
- NOD2 (nucleotide binding oligomerization domain containing 2)
- TLR2 (toll like receptor 2)
- TLR4 (toll like receptor 4)
- TNF (tumor necrosis factor)

Set: PMC3009741__F3
Bioinformatics Analysis of Macrophages Exposed to Porphyromonas gingivalis: Implications in Acute vs. Chronic Infections (Pathway Figure Optical Character Recognition, )
Study: PMC3009741
Link: https://pfocr.wikipathways.org/figures/PMC3009741__F3.html
